Relations of Homo sapiens PDP2 in MSigDB transcription factor motif sets, through Pathway Commons

PDP2 has its expression controlled by HIF1A; MAX; MYC; SREBF1; TCF3.